Set: CSK human kinase ARCHS4 coexpression
Species: Homo sapiens
Database: Enrichr library ARCHS4 Kinases Coexp
Set type: genes whose expression correlates most with the named gene across public RNA-seq samples
Resource: http://amp.pharm.mssm.edu/archs4

Genes (299):
CD53 ZNF316 ARHGDIA FPR1 YPEL3 EHBP1L1 ETS1 MSN MAP3K3 MLLT6 ITGB2 ARHGAP45 NCKAP1L JADE2 PLCB2 LSP1 NUP210 THEMIS2 ARHGAP30 FERMT3 CSNK1G2 ADAM8 HLA-E PPP1R12C LRCH4
MYD88 MGAT1 LRP10 HK3 ZYX PPM1M ARHGAP25 ARAP1 ARHGEF1 FCGR3A USF2 TNFRSF1B PSD4 CYTH4 MKNK2 DOCK2 CORO7 PARVG NOP53 CYTH1 ICAM3 RNF166 ABHD17A GNAI2 NCF1B
C19orf38 R3HDM4 XAB2 MED15 DBNL PKN1 FCMR PGGHG RARA CTD-2207O23.3 C11orf21 CARD11 VAV1 TAP1 ARRB2 MED25 FAM53B SHKBP1 GRK6 TBC1D10C HCLS1 FLOT2 S1PR4 ZDHHC18 RELT
HLA-A BTN3A1 SLC12A9 EFHD2 DOCK8 VSIR ARHGEF2 RAPGEF1 SIGLEC5 PTPN6 SMAP2 PBXIP1 PREX1 TAP2 SPI1 AP5B1 CFP CEACAM3 MYO1G IL4R RASGRP2 LAPTM5 LYN LENG8 LFNG
DENND4B GPSM3 FBRS SNRNP70 NRROS MPEG1 CTB-133G6.1 NCF1C PITPNM1 RNF44 REXO1 STAT5B SAP25 ACAP1 MOB3A TFEB RP11-564A8.8 LCP1 CD79A ISY1-RAB43 SF1 TRAPPC14 MAN2B1 ANAPC2 ABTB1
KLF16 CRTC2 TYMP NADK TCIRG1 CD37 INO80E HLA-B SYK MYO1F RAB35 RAC2 GIMAP1-GIMAP5 TNFRSF10C GIMAP8 TNFRSF14 RCSD1 WIPF1 PPP1R9B ARHGAP9 GAK SASH3 ZNF865 TLN1 TRABD
UNC93B1 NLRC5 U2AF2 DEF6 SEMA4D NBEAL2 PLEKHO2 AC018755.18 KMT2B SELPLG NCF1 PTAFR RASAL3 RGS14 WAS ATG16L2 PTK2B IMPDH1 STK40 DOK3 FMNL1 STXBP2 EML3 UNC13D FGD3
P2RY8 IL16 LGALS9 CD300LB RNASET2 CCM2 RIPOR2 KCNAB2 OGFR MMP25 PSTPIP1 XXBAC-BPG246D15.9 IL10RA SEPTIN9 MAP3K11 RASSF5 TSC22D4 TMEM259 RGS19 PBX2 COTL1 ZBTB7B ARHGAP4 PPP1R18 ZNF276
APBB1IP ARHGAP27 SIPA1 FGR CYBA NFAM1 KLF2 GSDMD PRKCD RAB43 DPEP2 TGFB1 TYK2 STAT6 ITGAL RUNX3 GMIP PIK3CD SH3BP1 TXNIP PRMT2IP GNB2 CYBC1 NCF4 CLASRP
UPF1 CCDC88B IKZF1 PNPLA6 MYO9B NDOR1 CTDSP1 LRRC25 RIN3 GRB2 SUN2 TRIM25 DENND1C ATP2A3 CXCR1 PACS1 HLA-C OSCAR IL17RA ADGRE5 RASGRP4 FAM78A TMC6 ZAP70 RNPEPL1
MICAL1 ARHGEF18 LILRB2 DNM2 LILRB3 VASP ABCA7 JAK3 LILRA1 ADCY7 EVI2B XPO6 INPP5D TMC8 ADGRG3 ANXA11 HDAC10 STK10 SECTM1 RHOG PIK3R5 PARP10 AKNA DCAF15 UBALD2
LIMD2 TRAPPC10 CARMIL2 NCF2 ALOX5 TEPSIN BTN3A3 HCK SBNO2 KLF13 PPP6R1 CORO1A ITGAX CSF2RB RPS6KA1 CDC42SE1 WDTC1 WDR81 DGKZ PRKD2 CCND3 SH3BP2 NFKB2 NOD2
